Organism: Dictyostelium discoideum
Source: Gene Ontology annotations
Aspect: molecular function
Evidence codes: IBA biological aspect of ancestor; IEA electronic annotation

Genes annotated directly (1):
- DDB_G0287201 (hypothetical protein): enables, IEA; IBA

GO term: prenylcysteine oxidase activity
Catalysis of the reaction: S-prenyl-L-cysteine + O2 + H2O = a prenal + L-cysteine + H2O2.
Identifier: GO:0001735
Parent terms: is a oxidoreductase activity, acting on a sulfur group of donors, oxygen as acceptor
